Triple A syndrome ORPHA:869
Homo sapiens, Enrichr library Orphanet Augmented 2021

Set type: genes associated with a disease
Resource: http://www.orphadata.org/

Genes (103):
SMARCAL1 WDR46 NCSTN HSD17B10 PSMD3 EEF1G TCTN3 TUT1 TRAPPC11 INTS5 GMPPA ZNF691 RPN1 AAAS MOGS SNRPA DDX23 CPSF3 EIF3D SMYD5 RPN2 DHX16 STT3A PRMT5 SLC35B2
DDX41 PSMD13 PES1 MPDU1 IPO4 NDUFS2 SND1 SLC5A6 QARS INTS14 CHTF8 SHMT2 HADHA VPS25 DCPS AAMP RUSF1 RNF25 TARBP2 RABGGTA MSTO1 MYDGF CDPF1 AAR2 DDX39B
PREB SMPD4 RPLP0 DDOST GTF2H4 ATP5F1B BCS1L IMMT HARS2 ERGIC3 AUP1 FASTKD4 DPH2 DPP3 THOC6 RACK1 COPG1 MARS1 ERAL1 IFRD2 NAT9 TTC31 GSS IDH3B PPIL2
DDX56 VPS52 PSMB4 INTS9 COG4 SCAMP3 DPAGT1 B4GALT3 GANAB SARS2 SLC26A6 RRP9 SKIC2 MCRS1 RNPEP YIF1A VPS16 APEH DOLK EIF3I SEC24C SEC13 TMEM214 SEC61A1 PIGU
TMX2 TRPC4AP ESYT1
